aleurone grain
Homo sapiens, Harmonizome dataset COMPARTMENTS Text-mining Protein Localization Evidence Scores

A membrane-bounded storage granule found in cells of the aleurone layer in plants; contains either a protein matrix, protein-carbohydrate bodies and/or globoids. Aleurone grains are formed by the vacuole, rough endoplasmic reticulum and dictyosomes. (Gene Ontology, GO_0033095)

Set type: cellular component
Association: protein-cellular component associations from automated text-mining of biomedical literature
Measurement: association by text-mining

Genes (7):
SMR3B RNASEH2A ACP3 SERPINA4 RICTOR LPA CSN1S1
